# Bardet-Biedl syndrome 14

Organism: Danio rerio
Source: Alliance of Genome Resources disease annotations
Evidence codes: IEA electronic annotation

A Bardet-Biedl syndrome that has material basis in homozygous mutation in the CEP290 gene on chromosome 12q21.

Associated genes (2):
- cep290 (centrosomal protein 290): implicated via orthology, IEA based on CEP290 (Hsa)
- tmem67 (transmembrane protein 67): implicated via orthology, IEA based on TMEM67 (Hsa)

Identifier: DOID:0110136
Synonyms: BBS14
Parent terms: is a Bardet-Biedl syndrome
